Congenital bilateral hip dislocation
Homo sapiens, Human Phenotype Ontology gene annotations

Identifier: HP:0008780
Parent terms: is a Congenital hip dislocation

Genes with this phenotype in their diseases (10):
- CLTCL1 (clathrin heavy chain like 1): Congenital insensitivity to pain with severe intellectual disability (ORPHA:453510, occasional)
- COL12A1 (collagen type XII alpha 1 chain): Myopathic Ehlers-Danlos syndrome (ORPHA:536516, occasional)
- COL1A1 (collagen type I alpha 1 chain): Ehlers-Danlos syndrome, arthrochalasia type (OMIM:130060, 1/1); Arthrochalasia Ehlers-Danlos syndrome (ORPHA:1899, very frequent)
- COL1A2 (collagen type I alpha 2 chain): Arthrochalasia Ehlers-Danlos syndrome (ORPHA:1899, very frequent)
- FBLN1 (fibulin 1): FBLN1-related developmental delay-central nervous system anomaly-syndactyly syndrome (ORPHA:404451, frequent)
- PLOD1 (procollagen-lysine,2-oxoglutarate 5-dioxygenase 1): Kyphoscoliotic Ehlers-Danlos syndrome due to lysyl hydroxylase 1 deficiency (ORPHA:1900, occasional)
- SHROOM4 (shroom family member 4): X-linked intellectual disability, Stocco Dos Santos type (ORPHA:85288, frequent)
- TELO2 (telomere maintenance 2): TELO2-related intellectual disability-neurodevelopmental disorder (ORPHA:488642, occasional)
- VIPAS39 (VPS33B interacting protein, apical-basolateral polarity regulator, spe-39 homolog): Arthrogryposis-renal dysfunction-cholestasis syndrome (ORPHA:2697, frequent)
- VPS33B (VPS33B late endosome and lysosome associated): Arthrogryposis-renal dysfunction-cholestasis syndrome (ORPHA:2697, frequent)
